# antioxidant activity

Organism: Dictyostelium discoideum
Source: Gene Ontology annotations
Aspect: molecular function
Evidence codes: IEA electronic annotation

Inhibition of the reactions brought about by dioxygen (O2) or peroxides. Usually the antioxidant is effective because it can itself be more easily oxidized than the substance protected. The term is often applied to components that can trap free radicals, thereby breaking the chain reaction that normally leads to extensive biological damage.

Genes annotated directly: enables, IEA (13):
DDB_G0268192, DDB_G0269256, DDB_G0269260, DDB_G0269270, DDB_G0269392, DDB_G0272280, DDB_G0275755, DDB_G0279949, DDB_G0279951, DDB_G0279973, DDB_G0282517, DDB_G0285273, prdx4

Further genes annotated to more specific terms (21):
- catA (hypothetical protein)
- catB (hypothetical protein)
- DDB_G0268884 (osmotically inducible family protein)
- DDB_G0269418 (osmotically inducible family protein)
- DDB_G0273083 (Dyp-type peroxidase family protein)
- DDB_G0273789 (Dyp-type peroxidase family protein)
- DDB_G0277349 (hypothetical protein)
- DDB_G0290291 (hypothetical protein)
- DDB_G0290889 (hypothetical protein)
- DDB_G0291366 (hypothetical protein)
- gsr (glutathione reductase)
- poxA (animal heme peroxidase family protein)
- prdx5 (hypothetical protein)
- sod2 (superoxide dismutase)
- sodA (superoxide dismutase)
- sodB (superoxide dismutase)
- sodC (superoxide dismutase)
- sodD (superoxide dismutase)
- sodE (superoxide dismutase)
- sodF (superoxide dismutase)
- trrA (thioredoxin reductase)

Identifier: GO:0016209
Parent terms: is a molecular_function
Child terms with annotated genes: glutathione-disulfide reductase (NADPH) activity (1); peroxidase activity (24); superoxide dismutase activity (8); thioredoxin-disulfide reductase (NADPH) activity (1)
